Hidrotic Ectodermal Dysplasia
Homo sapiens, DisGeNET, curated associations

UMLS: C0162361
Class: Disease or Syndrome

Associated genes (5):
- GJB6 (gap junction protein beta 6): score 1.00; CLINGEN, CTD, GENOMICS_ENGLAND, ORPHANET, UNIPROT; 14 papers
- GJB2 (gap junction protein beta 2): score 0.33; GENOMICS_ENGLAND; 1 papers
- RHOA (ras homolog family member A): score 0.30; CTD; 1 papers
- ITGB4 (integrin subunit beta 4): score 0.30; CTD; 1 papers
- BMS1 (BMS1 ribosome biogenesis factor): score 0.30; CTD; 0 papers
